Organism: Arabidopsis thaliana
Source: Gene Ontology annotations
Aspect: molecular function
Evidence codes: IBA biological aspect of ancestor; IEA electronic annotation

Genes annotated directly (5):
- AT1G30580 (GTP binding protein): enables, IEA
- AT1G56050 (GTP-binding protein-like protein): enables, IEA
- eIF6A (Translation initiation factor IF6): enables, IBA; IEA
- eIF6B (Translation initiation factor IF6): enables, IBA; IEA
- NMD3 (nonsense-mediated mRNA decay NMD3 family protein): enables, IEA; IBA

Genes annotated directly: enables, IBA (4):
AT3G12930 RRF AT5G58410 emb1441

Further genes annotated to more specific terms (2):
- AT1G60770 (Tetratricopeptide repeat (TPR)-like superfamily protein)
- AT1G67620 (Lojap-related protein)

GO term: ribosomal large subunit binding
Binding to a large ribosomal subunit.
Identifier: GO:0043023
Parent terms: is a ribosome binding
Child terms with annotated genes: mitochondrial large ribosomal subunit binding (2)
